Organism: Saccharomyces cerevisiae S288C
Source: Gene Ontology annotations
Aspect: biological process
Evidence codes: IMP mutant phenotype

Genes annotated directly (1):
- PTC7 (type 2C protein phosphatase PTC7): involved in, IMP PMID:30267671

GO term: positive regulation of ubiquinone biosynthetic process
Any process that activates or increases the frequency, rate or extent of ubiquinone biosynthetic process.
Identifier: GO:1904775
Synonyms: positive regulation of coenzyme Q biosynthesis; positive regulation of coenzyme Q biosynthetic process; positive regulation of ubiquinone anabolism; positive regulation of ubiquinone biosynthesis; positive regulation of ubiquinone formation; positive regulation of ubiquinone synthesis
Parent terms: is a positive regulation of biosynthetic process; is a regulation of ubiquinone biosynthetic process; is a positive regulation of small molecule metabolic process
Regulates: positively regulates ubiquinone biosynthetic process
